regulation of transforming growth factor beta receptor signaling pathway
Homo sapiens, Harmonizome dataset GO Biological Process Annotations 2025

Any process that modulates the frequency, rate or extent of activity of any TGF-beta receptor signaling pathway. (Gene Ontology, GO_0017015)

Link: http://amigo.geneontology.org/amigo/term/GO:0017015
Set type: biological process
Association: gene-biological process associations from curated gene annotations
Measurement: association by literature curation

Genes (121):
ADAM17 ADAMTSL2 ADISSP ARID4A ARID4B ASPN BAMBI BCL9 BCL9L BMP2 BRMS1L CD109 CDH15 CDKN1C CDKN2B CIDEA CILP CITED1 CITED2 CREBBP DAND5 DKK3 EID2 EMILIN1 ENG
EP300 FAM89B FKBP1A FKBP1C FLCN FOLR2 GDF15 GIPC1 HDAC1 HDAC2 HIPK2 HSP90AB1 HSPA1A HTRA3 HTRA4 IL17F IL17RD ING1 ING3 INTS9 ITGA3 LATS1 LATS2 LDLRAD4 LEMD3
LRG1 LRRC32 LTBP4 MECOM MEN1 MTMR4 NKX2-1 NREP OGT OVOL2 PALS1 PBLD PDPK1 PDZD2 PEG10 PMEPA1 PPARA PPARG PPM1A PRDM16 RBBP4 RBBP7 RNF111 SAP130 SAP30
SAP30L SDCBP SIN3A SINHCAF SIRT1 SKI SKIL SKOR2 SLC2A10 SMAD2 SMAD4 SMAD6 SMAD7 SMURF1 SMURF2 SNW1 SNX25 SNX6 SOX11 SPRED1 SPRED2 SPRED3 SPRY1 SPRY2 SRFBP1
STK11 STUB1 SUDS3 TET1 TGFB1I1 TGFBR3 TGFBR3L THBS1 TRIM33 TSC22D1 TWSG1 USP15 VASN VEPH1 WFIKKN1 WFIKKN2 XBP1 ZBTB7A ZEB2 ZNF451 ZNF703
